Set: taste bud
Species: Danio rerio
Database: FishEnrichr library Phenotype GeneRIF Predicted zscore
Set type: genes predicted for the term from their co-expression with genes already linked to it

Genes (98):
- acvr1l (activin A receptor, type 1 like)
- ajuba (ajuba LIM protein)
- akap12b (A-kinase anchoring protein 12b)
- amotl2a (angiomotin like 2a)
- arf1 (ARF GTPase 1)
- aspm (assembly factor for spindle microtubules)
- ccnd1 (cyclin D1)
- cdc25b (cell division cycle 25B)
- cdc6 (cell division cycle 6 homolog (S. cerevisiae))
- cdh1 (cadherin 1, type 1, E-cadherin (epithelial))
- cdt1 (chromatin licensing and DNA replication factor 1)
- chd7 (chromodomain helicase DNA binding protein 7)
- cnot8 (CCR4-NOT transcription complex, subunit 8)
- ctcf (CCCTC-binding factor (zinc finger protein))
- ctnna1 (catenin alpha 1)
- ctnnb2 (catenin, beta 2)
- cxadr (CXADR cell adhesion molecule)
- cyp26a1 (cytochrome P450 family 26 subfamily A member 1)
- ddx39ab (DExD-box helicase 39Ab)
- dock1 (dedicator of cytokinesis 1)
- dtl (denticleless E3 ubiquitin protein ligase adapter)
- dvl2 (dishevelled segment polarity protein 2)
- ehd1b (EH domain containing 1b)
- elavl1a (ELAV like RNA binding protein 1a)
- epb41l5 (erythrocyte membrane protein band 4.1 like 5)
- epcam (epithelial cell adhesion molecule)
- esco2 (establishment of sister chromatid cohesion N-acetyltransferase 2)
- etv4 (ETS variant transcription factor 4)
- ezh2 (enhancer of zeste 2 polycomb repressive complex 2 subunit)
- fbl (fibrillarin rRNA 2'-O-methyltransferase)
- fgf3 (fibroblast growth factor 3)
- flii (FLII actin remodeling protein)
- foxa3 (forkhead box A3)
- ftr82 (finTRIM family, member 82)
- fzd7b (frizzled class receptor 7b)
- gata6 (GATA binding protein 6)
- gpc4 (glypican 4)
- grhl3 (grainyhead like transcription factor 3)
- gsc (goosecoid)
- gspt1l (G1 to S phase transition 1, like)
- has2 (hyaluronan synthase 2)
- hcfc1a (host cell factor C1a)
- hdac1 (histone deacetylase 1)
- irag2 (inositol 1,4,5-triphosphate receptor associated 2)
- ism1 (isthmin 1)
- itga5 (integrin subunit alpha 5)
- itpr3 (inositol 1,4,5-trisphosphate receptor, type 3)
- jmjd6 (jumonji domain containing 6, arginine demethylase and lysine hydroxylase)
- kif11 (kinesin family member 11)
- lft1 (lefty1)
- llgl2 (LLGL scribble cell polarity complex component 2)
- lnx2b (ligand of numb-protein X 2b)
- metap2b (methionyl aminopeptidase 2b)
- mtrex (Mtr4 exosome RNA helicase)
- mttp (microsomal triglyceride transfer protein)
- mych (myelocytomatosis oncogene homolog)
- nanog (nanog homeobox)
- ncapd2 (non-SMC condensin I complex, subunit D2)
- ncaph (non-SMC condensin I complex, subunit H)
- noto (notochord homeobox)
- nucleolin (nucleolin multifunctional protein)
- nusap1 (nucleolar and spindle associated protein 1)
- pak4 (p21 protein (Cdc42/Rac)-activated kinase 4)
- pard6gb (par-6 family cell polarity regulator gamma b)
- plxnb2a.1 (plexin b2a, tandem duplicate 1)
- pou5f3 (POU domain, class 5, transcription factor 3)
- pwp2h (PWP2 small subunit processome component)
- rab8a (RAB8A, member RAS oncogene family)
- rac1a (Rac family small GTPase 1a)
- racgap1 (Rac GTPase activating protein 1)
- rad21a (RAD21 cohesin complex component a)
- rarab (retinoic acid receptor, alpha b)
- rbmx (RNA binding motif protein X-linked)
- rbpja (recombination signal binding protein for immunoglobulin kappa J region a)
- ror2 (receptor tyrosine kinase-like orphan receptor 2)
- rrm2 (ribonucleotide reductase M2 polypeptide)
- sass6 (SAS-6 centriolar assembly protein)
- slc43a1a (solute carrier family 43 member 1a)
- smad5 (SMAD family member 5)
- smarca4a (SWI/SNF related BAF chromatin remodeling complex subunit ATPase 4a)
- snai1a (snail family zinc finger 1a)
- snu13b (SNU13 homolog, small nuclear ribonucleoprotein b (U4/U6.U5))
- sox11b (SRY-box transcription factor 11b)
- ssrp1a (structure specific recognition protein 1a)
- st14a (ST14 transmembrane serine protease matriptase a)
- stm (starmaker)
- tbx16 (T-box transcription factor 16)
- tbxta (T-box transcription factor Ta)
- tdgf1 (teratocarcinoma-derived growth factor 1)
- tjp3 (tight junction protein 3)
- tmprss4a (transmembrane serine protease 4a)
- tnpo2a (transportin 2a)
- ttk (ttk protein kinase)
- uhrf1 (ubiquitin-like with PHD and ring finger domains 1)
- vangl2 (VANGL planar cell polarity protein 2)
- vgll4l (vestigial like 4 like)
- wnt8a (wingless-type MMTV integration site family, member 8a)
- znf574 (zinc finger protein 574)
